Factor: Max
Species: Drosophila melanogaster
Database: GTRD 18.06
Method: at least one ChIP-seq meta-cluster of the factor in the promoter, -1000 to +100 bp from the transcription start site

Bound genes (278):
Adck1, Adk2, Alg3, aralar1, Arl1, Art3, asRNA:CR44512, asRNA:CR45928, Atpalpha, bbg, Boot, brm, Bug22, Bulli, Bx, Calr, CCHa1-R, CD98hc, CG10147, CG10341, CG10527, CG11180, CG11267, CG11583, CG11964,
CG12194, CG12299, CG12929, CG13096, CG1316, CG13334, CG13887, CG13901, CG13921, CG14100, CG14610, CG14762, CG14965, CG15120, CG1542, CG15514, CG15601, CG1607, CG1662, CG17075, CG17778, CG17896, CG1792, CG2246, CG2656,
CG2712, CG2930, CG3085, CG3104, CG32115, CG32176, CG32409, CG34056, CG3437, CG3552, CG3698, CG42360, CG42361, CG43293, CG4360, CG4496, CG4586, CG4707, CG5098, CG5114, CG5535, CG5611, CG5757, CG5805, CG6470,
CG6712, CG7006, CG7071, CG7148, CG7601, CG7639, CG8132, CG8249, CG8320, CG8490, CG8611, CG8939, CG9004, CG9281, CG9286, CG9630, chn, Chro, CIA30, cm, cnn, Cnx99A, Coq3, Coq4, Coq7,
cpo, Cyp6u1, D19B, Dbp73D, Dic1, DIP-alpha, dnc, dod, Dph4, dpr20, Dus2, E23, eEF1gamma, eIF1, eIF2Bbeta, eIF3c, eIF3d1, eIF6, Elp6, Ets96B, FAM21, FBgn0260441, Fbxl4, Fib, frc,
Fur1, fws, fzr, GlnRS, Glyp, Gprk2, Gs2, GstE13, Hem, Hexo2, Hip14, HisRS, HmgZ, hpo, Hsc70-4, Hsp27, Hsp83, IleRS, ImpL2, InR, Ip259, Irp-1A, jb, JMJD6, Kank,
Kots, kri, l(1)G0004, l(1)G0320, l(2)34Fd, l(2)k09022, l(2)k10201, l(3)72Dn, Lamtor3, lncRNA:CR31044, lncRNA:CR31840, lncRNA:CR44773, lncRNA:CR44810, lncRNA:CR44966, Mad, magu, mats, mei-41, MESK2, MICAL-like, mir-4981, Mnat9, Mnn1, Mon1, mRpL23,
mRpS10, mRpS2, mrt, Mt2, Mtl, Muted, Nacalpha, Nbr, Nct, nebu, Nepl19, Nepl20, NHP2, ninaG, Noc2, Non1, nop5, Nop56, Nopp140, Orc2, PAN3, Pex11ab, pigs, Pld3, PNPase,
PolD1, Polr2F, Ptpmeg2, Rab14, Rab5, RapGAP1, Regnase-1, RhoGAP16F, RIOK2, Ripalpha, RluA-1, RpL13A, RpL22, RpL24, RpL28, RpL31, RpL34b, RpL7, RpS21, RpS27A, RpS28b, RpS8, Rtnl1, S6k, Setd3,
Sirt2, sloth1, sloth2, snoRNA:229, snoRNA:2R:9445205, snoRNA:2R:9445410, snoRNA:Me28S-A774a, snoRNA:Me28S-A774b, snoRNA:Me28S-A982a, snoRNA:Me28S-G3255a, snoRNA:Me28S-U2134a, snoRNA:Me28S-U2134b, snoRNA:Or-aca5, snoRNA:Or-CD11a, snoRNA:Or-CD11b, snoRNA:Or-CD11c, snoRNA:Or-CD8, snoRNA:Psi28S-1153, snoRNA:Psi28S-2949, snRNA:U1:95Ca, sp3, SpdS, Spec2, Sptz, Src64B,
Sry-delta, Ssl1, Syx4, TAF1C-like, tank, TfIIB, TH1, Tina-1, Tmx3, Tob, Treh, tRNA:His-GTG-1-2, tRNA:His-GTG-1-3, ttm50, tun, tzn, Ufsp1, Ugalt, Uhg4, unc-5, Vha16-5, vig, Vps33B, Wdr81, yin,
Ype, yps, Zwilch
